GO term: negative regulation of vascular associated smooth muscle cell differentiation
Species: Canis lupus familiaris
Database: Gene Ontology annotations
Description: Any process that stops, prevents or reduces the frequency, rate or extent of vascular smooth muscle cell differentiation.
Identifier: GO:1905064
Synonyms: down regulation of vascular associated smooth muscle cell differentiation; down regulation of vascular smooth muscle cell differentiation; down regulation of VSMC differentiation; down-regulation of vascular associated smooth muscle cell differentiation; down-regulation of vascular smooth muscle cell differentiation; down-regulation of VSMC differentiation
Parent terms: is a negative regulation of smooth muscle cell differentiation; is a regulation of vascular associated smooth muscle cell differentiation
Regulates: negatively regulates vascular associated smooth muscle cell differentiation
Aspect: biological process
Evidence codes: IEA electronic annotation

Genes annotated directly: involved in, IEA (5):
- DNMT1 (DNA methyltransferase 1)
- NFATC1 (nuclear factor of activated T cells 1)
- NFATC2 (nuclear factor of activated T cells 2)
- NFATC3 (nuclear factor of activated T cells 3)
- PDCD4 (programmed cell death 4)
